HP_PERSISTENT_CMV_VIREMIA
Homo sapiens, MSigDB 2026.2.Hs, Human Phenotype Ontology

Persistent CMV viremia. Persistent or recurrent detection of cytomegalovirus (CMV) in the blood that occurs in the context of unusual susceptibility to infection. [PMID:28130404]

Exact source: HP:0032247

Members (8):
- CD28 (CD28 molecule)
- IL2RB (interleukin 2 receptor subunit beta)
- LAT (linker for activation of T cells)
- MAGT1 (magnesium transporter 1)
- PIK3CD (phosphatidylinositol-4,5-bisphosphate 3-kinase catalytic subunit delta)
- PIK3R1 (phosphoinositide-3-kinase regulatory subunit 1)
- REL (REL proto-oncogene, NF-kB subunit)
- TPP2 (tripeptidyl peptidase 2)
